Rasmussen encephalitis
Homo sapiens, Enrichr library Rare Diseases AutoRIF ARCHS4 Predictions

Set type: genes associated with a disease
Resource: https://amp.pharm.mssm.edu/geneshot/

Genes (200):
FOLR2 GM2A SIRPA TOM1 TMEM127 AOAH TNFAIP2 DHX58 PLEKHO2 AP5B1 NR1H3 EHD1 MSC CD40 RNF19B APOBR GAA PARP10 TNIP1 GPR84 TRPM2 CTSZ TPP1 CREG1 PPP1R18
OASL ACSL1 MAPKAPK2 CD4 AMPD3 PFKFB3 GRINA IFNGR2 SPI1 FTL RELB HCK ADGRE2 ELF4 NINJ1 CCL3L3 GPR132 LITAF NUCB1 ARHGEF2 TRIM25 THEMIS2 STAB1 IFIH1 TLR2
CEBPB DRAM1 STAT5A CYBB SOCS3 ARHGEF11 STK40 CD14 ADORA2A CTSB LILRB3 ICAM1 IFIT3 CAPG PILRA GRAMD1A TICAM1 NCF2 SLC15A3 STX11 FLVCR2 NPL SLAMF1 METRNL ARAP1
NOD2 TYROBP CXCL16 IL1RN LGALS9 C5AR1 SLAMF7 EMILIN2 RASSF4 NFKB1 TNF HLA-A ARRB2 RAPGEF1 SQOR PRKCD CYBA C1QC PLAUR OAS2 MGAT1 CD163 ACP2 CCR5 IL10RA
UNC93B1 PLEKHM2 SLC43A2 SOD2 SRC CYTH4 LGMN SPHK1 LAP3 KCNQ1 VSIG4 MYO1G TCIRG1 TAP1 IRF7 SIGLEC9 SIGLEC1 CASP5 FCER1G ACOD1 ITGAX ADA2 RAB7B MMP19 NFKB2
GNAI2 ELL HELZ2 C3AR1 LILRB5 ABCD1 CTSD IFI30 OSCAR PLEKHO1 PSAP CTSS CD68 EFHD2 LILRB2 VAV1 CMPK2 TNFRSF14 SOCS1 RNASE1 LAMP1 ACP5 VASP GBP2 IRF5
MMP9 FERMT3 CSF1R CTSH CHMP4B MAN2B1 TRAF1 NFKBIE PIK3AP1 PIM3 IFI35 HCLS1 GRN ZC3H12A MYO9B CH507-9B2.1 IL15RA OGFR CD274 MX2 RHOG TNFRSF1B CXCL3 LYN C1QA
MOB3C LAPTM5 PARP12 SECTM1 SBNO2 LILRB4 BCL3 CCRL2 NIPAL4 TYMP PIK3R5 LACTB CYTH1 IER3 CCR1 IRAK2 FCGRT SLC2A6 LILRB1 IL27 GMIP NPC2 CD86 LCP2 CMKLR1
